GO term: Set1C/COMPASS complex
Species: Xenopus tropicalis
Database: Gene Ontology annotations
Description: A conserved protein complex that catalyzes methylation of histone H3. In Saccharomyces the complex contains Shg1p, Sdc1p, Swd1p, Swd2p, Swd3p, Spp1p, Bre2p, and the trithorax-related Set1p; in mammals it contains the catalytic subunit (SETD1A or SETD1B), WDR5, WDR82, RBBP5, ASH2L/ASH2, CXXC1/CFP1, HCFC1 and DPY30.
Identifier: GO:0048188
Synonyms: COMPASS complex; Set1/COMPASS complex; Set1C
Parent terms: is a histone methyltransferase complex
Aspect: cellular component
Evidence codes: IBA biological aspect of ancestor; IEA electronic annotation

Genes annotated directly (5):
- dpy30 (dpy-30, histone methyltransferase complex regulatory subunit): part of, IEA
- dydc1 (DPY30 domain containing 1): part of, IEA
- setd1b (SET domain containing 1B): part of, IEA
- wdr5 (WD repeat domain 5): part of, IBA
- wdr82 (WD repeat domain 82): part of, IBA

Genes annotated directly: part of, IEA; IBA (4):
- ash2l (ASH2 like, histone lysine methyltransferase complex subunit)
- cxxc1 (CXXC finger protein 1)
- rbbp5 (retinoblastoma binding protein 5)
- setd1a (SET domain containing 1A)
